# FOXO1 25302145 ChIP-Seq T-LYMPHOCYTE Mouse

Organism: Mus musculus
Source: Enrichr library ChEA 2022
Set type: target genes near binding peaks of a transcription factor in ChIP experiments
Resource: https://maayanlab.cloud/chea3/

Genes (1599):
Abca1, Abcc12, Abcc8, Abcg1, Abhd11, Abhd8, Ablim2, Acadm, Acap2, Acat1, Acbd3, Acbd5, Acer2, Ccr9, Acot11, Acp5, Acsf2, Acss1, Acta2, Actr1b, Actr3, Adam19, Adamts6, Adar, Adcy6,
Add3, Adipor2, Adnp, Ado, Adora2a, Adora3, Aebp2, Aff3, Aftph, Agbl2, Agbl5, Agfg1, Agl, Agps, Ahcy, Ahnak, Aip, Akap6, Akna, Akt3, Aldh1b1, Alkbh8, Alox5ap, Als2cl, Amz2,
Angel2, Angptl6, Ankar, Ankfy1, Ankmy2, Ankrd11, Ankrd13c, Ankrd2, Ankrd24, Ankrd28, Ankrd44, Anp32a, Anxa6, Ap1m1, Ap1m2, Ap3m2, Apbb1ip, Apbb2, Apln, Apobec2, Apobec4, Aqr, Arap2, Arhgap15, Arhgap17,
Arhgap21, Arhgap23, Arhgap25, Arhgdib, Arhgef1, Arhgef11, Arhgef3, Arid1a, Arid5a, Arid5b, Arl14, Arl4c, Arl5b, Arl5c, Arl6ip5, Arl6ip6, Arl8a, Armc10, Arpc2, Arpp21, Arrdc3, Arrdc4, Art4, Asap3, Ascl4,
Asf1a, Ass1, Atad1, Atad5, Atf2, Atg16l2, Atg2a, Atg4c, Atp1b3, Atp2b4, Atp6ap2, Atp6v0a2, Atp6v0d1, Atp8a1, Atp8a2, Atp8b4, Atxn7l2, Aurkb, Avl9, Avpr1b, Axin1, Azi2, Azin1, B3gat2, B4galt1,
Bach2, Bag1, Baiap3, Baz2a, Baz2b, Bbc3, Bbs2, Bbx, Bcl10, Bcl2l11, Bcl6, Bcl6b, Bcl7b, Bcor, Bcr, Bend4, Bfsp2, Bgn, Bhlhe41, Bhmt, Bin1, Birc2, Birc3, Birc5, Bmi1,
Bola3, Bpgm, Bpnt1, Bptf, Brd2, Brd3, Brd8, Brpf1, Brs3, Btbd19, Btd, Btg1, Btg2, Btg3, Btk, Bub1b, Bzw1, C1galt1, C1qtnf6, C1qtnf9, C5ar1, Cables2, Cacng5, Calm1, Caln1,
Camk1, Camk1d, Camk2d, Camk4, Camp, Capg, Capn10, Capza2, Carm1, Casd1, Casp8ap2, Cast, Cblb, Cbx4, Cbx7, Cby1, Cc2d1b, Ccdc146, Ccdc30, Ccdc88c, Ccdc9, Ccl3, Ccl5, Ccna2, Ccndbp1,
Ccne1, Ccne2, Ccni, Ccnt2, Ccr7, Ccrl2, Cd101, Cd2, Cd247, Cd28, Cd2bp2, Cd320, Cd34, Cd37, Cd3d, Cd3e, Cd4, Cd40lg, Cd47, Cd55, Cd6, Cd69, Cd82, Cd83, Cd8a,
Cd9, Cdc14a, Cdc37, Cdc73, Cdca4, Cdipt, Cdk14, Cdk16, Cdk17, Cdk5r1, Cdk9, Cdkn1b, Cdkn2d, Cdt1, Ceacam5, Cebpg, Cela1, Celf2, Celsr3, Cenpi, Cenpv, Cep350, Cep70, Cep97, Cept1,
Cerk, Cetn3, Cfap184, Cfdp1, Cfl2, Cflar, Chchd4, Chchd7, Chd2, Chd6, Chic2, Chmp4b, Chrd, Chrna9, Chst12, Chst9, Churc1, Ciao1, Cib1, Cic, Cited2, Ckmt2, Clasp2, Clcf1, Clcn6,
Cldn15, Cldn5, Clec2d, Clk3, Clstn3, Clta, Cnga1, Cnga2, Cnksr3, Cnn2, Cnnm3, Cnot2, Cnot3, Cnot4, Cnot6l, Cnot8, Cnpy1, Cnr2, Cobll1, Cog2, Cog6, Col1a1, Col1a2, Cops4, Cox10,
Cox18, Cox7a2l, Cpxm1, Cr1l, Cradd, Crbn, Creb1, Creb3l4, Crebbp, Creg1, Crtc3, Cry1, Cryba4, Csf1r, Csgalnact2, Csnk1g3, Csrnp1, Csrp1, Cst7, Ctbp1, Ctcf, Ctcfl, Ctdsp1, Ctnna3, Cttn,
Cul3, Cul4b, Cxcr2, Cxcr4, Cxcr5, Cxxc5, Cyfip2, Cyp20a1, Cyp26c1, Cyp2s1, Cyp2u1, Cyp46a1, Cytip, Cyth2, Dad1, Dand5, Daxx, Dazap2, Dbh, Dcaf10, Dcaf11, Dcaf12, Dcaf7, Dcaf8, Dcun1d3,
Dcx, Ddit4, Ddr1, Ddr2, Ddx3x, Ddx6, Dedd2, Dennd1a, Dennd2d, Dennd3, Dennd4a, Depdc1b, Dgkd, Dgkh, Dhdds, Hrh2, Dhx40, Dip2a, Dip2b, Dlg2, Dlgap4, Dmrtb1, Dnajc1, Dnajc13, Dnajc15,
Dnajc5, Dnm2, Dnm3, Dnmbp, Dnmt1, Dnmt3a, Dnpep, Dock10, Dock11, Dock8, Dpf3, Dpt, Dpysl3, Drc8, Dthd1, Dtx1, Dtx3l, Dusp16, Dusp2, Dusp22, Dusp4, Dusp6, Dusp7, Dut, Dvl2,
Dym, Dync1li2, Dyrk2, Ect2, Edem1, Eed, Eef1b2, Eef2, Eeig1, Efna3, Egfl6, Egr1, Ehd3, Ehmt1, Eid3, Eif2ak3, Eif3j1, Eif3k, Eif4a1, Eif4g2, Eif5b, Elac1, Elf2, Elf4, Elk4,
Elovl5, Elovl6, Elp3, Emcn, Emg1, Emp1, Emp3, Eng, Enpp1, Enpp6, Ensa, Enthd1, Entpd6, Epc1, Epc2, Epha7, Epn2, Eps8l3, Ercc4, Ercc6, Errfi1, Espn, Esyt1, Esyt3, Etnk1,
Ets1, Ets2, Etv2, Evi2b, Evl, Exoc2, Exoc5, Exoc8, Exosc4, Exosc8, Ezr, F12, F2r, F2rl1, Faah, Fabp5, Fadd, Fads2, Fam107b, Fam117a, Fam117b, Fam124b, Fam161a, Fam167b, Fam169a,
Fam187b, Fam20a, Fam78a, Fam89a, Fam98b, Fancl, Fas, Fastkd1, Fastkd5, Fbxl14, Fbxl22, Fbxl3, Fbxl4, Fbxl5, Fbxo15, Fbxo28, Fbxo33, Fbxw7, Fcho2, Fchsd2, Fgd2, Fgf9, Fhad1, Fhl3, Fhod3,
Ficd, Filip1l, Fkrp, Fli1, Flot1, Fmnl1, Fmnl3, Fnbp1, Fnbp4, Fos, Fosb, Fosl2, Foxc2, Foxj2, Foxj3, Foxk1, Foxo1, Foxo3, Foxq1, Frmd5, Frs2, Fryl, Fubp1, Fut8, Fxr2,
Fxyd5, Fyn, Fzd1, Fzd9, G3bp2, Gab3, Gabpb1, Galnt1, Galnt2, Galnt9, Gata5, Gbp5, Gbx2, Gch1, Gclc, Gclm, Gfi1, Gfod2, Gga1, Galt, Gimap1, Gimap7, Glrx, Glrx3, Gls,
Gmfg, Gmnn, Gna12, Gnai2, Gne, Gnmt, Gns, Golga1, Got1, Gpr101, Gpr132, Gpr142, Gpr160, Gpr18, Gpr180, Gpr183, Gpr50, Gpr68, Gprin3, Gpx4, Gramd1a, Gramd4, Grap2, Grb7, Grhl1,
Grk5, Grk6, Grm8, Grtp1, Gsdmc, Gse1, Gsn, Gstt2, Gtf2a1, Gtf2i, Gtf2ird2, Gucy2c, Gucy2f, Guk1, Gzmb, Haao, Hacl2, Harbi1, Hbp1, Hbs1l, Hcfc1, Hcst, Hdac4, Hdac7, Hdhd2,
Hdx, Hebp2, Hdc, Hectd1, Hecw1, Helb, Herc4, Herpud2, Hes2, Hexb, Hexim1, Hey1, Hfm1, Hibadh, Hipk1, Hipk2, Hivep1, Hivep2, Hivep3, Hk3, Hlcs, Hmcn1, Hmg20a, Hmg20b, Hmgb1,
Hmgcl, Hnrnpa3, Hnrnpd, Hnrnpf, Hnrnpm, Hnrnpu, Hnrnpul1, Hnrnpul2, Hopx, Hp1bp3, Hs3st3b1, Hs6st1, Hs6st3, Hsd17b14, Hsdl1, Hsf2bp, Hspb1, Hspbp1, Htra4, Icam1, Icam2, Icmt, Id2, Ier2, Ier5,
Ier5l, Ifna4, Ifnar1, Ifng, Ifngr1, Ifngr2, Ifrd1, Igf2r, Igfbp1, Igsf6, Ikbkb, Ikzf1, Ikzf3, Ikzf4, Il12rb2, Il13ra1, Il18r1, Il1rapl2, Il1rl2, Il20ra, Il20rb, Il21r, Il22ra2, Il2ra, Il6st,
Il7r, Il9, Impdh1, Ing1, Ing3, Ino80b, Inpp1, Inpp4b, Inpp5d, Inpp5k, Insc, Insm2, Insr, Ip6k2, Iqgap1, Iqgap2, Iqsec2, Irf1, Irf2, Irf2bp2, Irf4, Irs2, Irx3, Iscu, Isg20,
Isy1, Itga4, Itga6, Itgb3, Itgb7, Itpka, Itpkb, Jak1, Jakmip1, Jph3, Jtb, Kazald1, Kbtbd11, Kcnb2, Kcnc1, Kcng3, Kcnip2, Kcnj16, Kcnj8, Kcnmb1, Kcnn4, Kcnt1, Kcnv1, Kctd10, Kctd2,
Kdm2b, Kdm5b, Kdm5c, Kdm6b, Khsrp, Kif16b, Kif1b, Kif23, Kif26b, Klf13, Klf16, Klf2, Klf3, Klf6, Klf7, Klhdc1, Klhdc10, Klhdc9, Klhl12, Klhl24, Klrg1, Kpna1, Kpna4, Kremen1, Krt222,
Krt24, Ksr2, Lamp2, Lancl1, Lap3, Laptm5, Las1l, Lcp2, Ldb1, Ldhd, Ldlr, Ldlrad3, Ldlrap1, Lef1, Lekr1, Letm2, Lfng, Lgals3bp, Lgals9, Lhfpl5, Lhx3, Limd2, Lin54, Tgs1, Lmbr1l,
Lmna, Lmo1, Lmod1, Lnx2, Lpar4, Lpcat3, Lpin1, Lrch2, Lrfn3, Lrfn5, Lrig1, Lrp1, Lrp3, Lrrc4c, Lrrc8b, Lrrc8d, Lrrfip1, Ltbp3, Ly9, Lyl1, Lypd6b, Lypla1, Lyrm7, Lyst, Lzts2,
Mab21l1, Mad2l1, Mafk, Malt1, Maml3, Mamld1, Man1a2, Man1b1, Man1c1, Manba, Maoa, Map1lc3b, Map3k5, Map3k7, Map4k4, Mapk6, Mapkapk3, Marcks, Mars2, Mat2a, Max, Maz, Mbd2, Mbnl1, Lpcat4,
Mc5r, Mcl1, Mcm7, Mcoln1, Mcts1, Med13l, Med27, Med30, Med4, Med7, Mef2d, Meis3, Melk, Mepce, Metap2, Metrnl, Mettl8, Mfhas1, Mfng, Mga, Mgat5, Mgst2, Mib2, Mical3, Mier1,
Mknk2, Mllt10, Mllt3, Mllt6, Mmadhc, Mmp17, Mmp9, Mgat1, Mogat1, Morf4l1, Mpeg1, Mri1, Mrm1, Mrpl17, Mrpl23, Mrpl33, Mrpl44, Mrps18a, Mrps21, Mrps23, Mrps26, Mms19, Ms4a7, Msl2, Msn, Msra,
Mst1, Mstn, Mag, Mtap, Mtch2, Mtdh, Mtm1, Mtmr10, Muc13, Mxd1, Mxd3, Mxd4, Mxi1, Myd88, Myh2, Myh9, Myl1, Myo10, Myo18a, Myo1b, Myo1e, Myoz3, Myrip, N4bp2, N4bp2l1,
Naa15, Naa30, Naa50, Nagk, Nanog, Nap1l4, Nav2, Ncf1, Nck2, Ncoa2, Ncor2, Ndfip1, Ndrg2, Ndufa13, Ndufaf1, Ndufs1, Neil1, Nek7, Neto2, Neu1, Neu4, Neurl1b, Neurl3, Nfatc3, Nfia,
Nfkbia, Nfkbiz, Nhlrc3, Nhsl2, Nipbl, Nkrf, Nnt, Nop10, Notch2, Npas2, Npc1, Npffr1, Nptn, Nr1d1, Nr1d2, Nr2c1, Nr3c1, Nr4a1, Nr4a2, Nr4a3, Nsg2, Nsmaf, Nsmce1, Nsmce4a, Nsun2,
Nt5e, Ntrk1, Nudt9, Nuf2, Numa1, Nup107, Nup153, Nxf2, Nxf3, Oc90, Olig3, Omg, Ophn1, Orai1, Os9, Osbpl3, Osbpl8, Osgin1, Osr2, Otud1, P2ry10, Pabpc1, Pabpc5, Pacsin3, Paip2b,
Pan3, Panx1, Paox, Pag1, Paqr7, Paqr8, Park7, Parp4, Parp6, Parp8, Parp9, Patz1, Pbx3, Pbxip1, Pcdh11x, Pcdhgc5, Pcgf5, Pcif1, Pcmtd1, Pcp4l1, Pcyt1a, Pcyt1b, Pdcd10, Pdcd1lg2, Pdcd4,
Pde6h, Pde7a, Pde8a, Pdgfra, Pdik1l, Pdk1, Pdk3, Pdlim1, Pdp1, Pds5b, Pear1, Pecam1, Pef1, Pemt, Per1, Per3, Perp, Pfdn1, Pfn1, Pgm2l1, Pgs1, Phc3, Phex, Phf13, Phf3,
Phf8, Phgdh, Phip, Phlpp1, Phrf1, Phyhd1, Pi4k2a, Picalm, Pigv, Pik3ap1, Pik3c2a, Pik3cd, Pik3ip1, Pik3r1, Pik3r5, Pim1, Pim2, Pip4k2a, Pitpna, Pitpnc1, Pitpnm2, Pkib, Pkn2, Plac8l1, Plat,
Plaur, Plcg2, Plcl2, Plcxd2, Pld2, Plekha7, Plekhh1, Plekhm3, Plod3, Pml, Pmvk, Pnck, Pnma5, Pnpla7, Pnrc1, Pogk, Pold4, Pole4, Polr1a, Polr1d, Polr2a, Polr2e, Polr3gl, Pomt1, Pou4f1,
Pou6f1, Ppcdc, Ppfibp2, Ppm1a, Ppp1cb, Ppp1r9b, Ppp2cb, Ppp2r5a, Ppp3ca, Prdm1, Prdm10, Prdm13, Prdm2, Prdx6, Prex1, Mbp, Prickle3, Prkacb, Prkch, Prkcq, Prkcsh, Prkg1, Proc, Prokr2, Prom2,
Prpf18, Prpf3, Prr5l, Prrt1, Prss12, Prss2, Psd2, Psen2, Psma1, Psmd14, Pstpip1, Ptch1, Ptger3, Ptk2b, Ptma, Ptpn1, Ptpn18, Ptpn21, Ptpn22, Ptpn3, Ptpn4, Ptprc, Pxmp2, Tns1, Pygl,
Pygo1, Rab14, Rab20, Rab21, Rab23, Rab25, Rab33b, Rab3ip, Rab44, Rab5b, Rab8a, Rabgap1, Rac2, Rad23b, Rai1, Ralbp1, Ralgapb, Ralgds, Ralgps1, Ramp1, Rap1a, Rap1b, Rap2c, Rara, Rarg,
Rasa1, Rasa3, Rasgrp2, Rasl11a, Rassf1, Rassf2, Rassf3, Rb1cc1, Rbl2, Rbm15, Rbm28, Rbm38, Rbm39, Rbpj, Rc3h1, Rcbtb2, Rcc2, Rcl1, Rcsd1, Reg4, Rell1, Relt, Reps1, Rgs1, Rgs10,
Rgs2, Rhof, Rhoh, Cck, Rnasel, Rnf125, Rnf139, Zfp36, Rnf145, Rnf149, Rnf2, Rnf20, Rnf216, Rnf26, Rnf38, Rnf39, Rnf4, Rnf44, Rnf6, Rnh1, Robo4, Rpa1, Rpap3, Rph3al, Rpl14,
Rpl31, Rpl5, Rpn1, Rpp21, Rras2, Rrbp1, Rrp12, Rsf1, Runx1, Runx3, Rybp, S100a10, S100a11, S100a3, S100a6, S1pr1, S1pr4, Sack1d, Sack1f, Sacm1l, Sacs, Sae1, Samd14, Samd5, Samhd1,
Sat1, Saxo6, Sbf1, Sbk1, Scamp4, Scarb2, Scart1, Scg5, Scml4, Scn8a, Scyl2, Sdhb, Sdk1, Sdr39u1, Sec11a, Sec16a, Sec22c, Sec24c, Sec31a, Sec61a2, Secisbp2l, Selenbp1, Selp, Selplg, Sema4d,
Senp6, Sephs1, Sla, Serp1, Serp2, Serpina10, Serpinb7, Sesn2, Sesn3, Set, Setmar, Setx, Sgca, Sgk3, Sh2d3c, Sh3bgrl, Sh3bgrl3, Sh3bp5, Sh3d19, Sh3pxd2b, Siah3, Sidt2, Sigmar1, Sik1, Sik3,
Sike1, Sim1, Sin3a, Sipa1l1, Siral2, Sirt4, Sirt7, Skap2, Ski, Skil, Slamf1, Slamf6, Slc12a7, Slc15a1, Slc20a1, Slc22a16, Slc25a45, Slc30a5, Slc35b3, Slc37a3, Slc39a10, Slc39a13, Slc39a14, Slc39a2, Slc3a2,
Slc43a1, Slc44a5, Slc45a1, Slc4a3, Rft1, Slc5a11, Slc6a19, Slc6a4, Slfn5, Slitrk3, Smad2, Smad3, Smad5, Smad7, Smap2, Smarca1, Smarca4, Smc3, Smc5, Smchd1, Smg6, Smg7, Smndc1, Smox, Smpd3,
Smu1, Smyd3, Snai3, Snrnp35, Snrpb2, Snrpd3, Sntb1, Sntb2, Sntn, Snx31, Snx9, Soat2, Sobp, Socs1, Socs3, Sorcs1, Sox12, Sox3, Sox4, Sp100, Sp4, Spaca4, Spag1, Spats2l, Spc24,
Spcs3, Spink13, Spo11, Spocd1, Spock2, Spty2d1, Sqstm1, Srcin1, Add1, Sri, Srl, Srp14, Srpk1, Srrm1, Ss18, Ssbp2, Ssbp3, Ssrp1, St3gal3, St6gal1, St6galnac1, St6galnac4, St8sia1, St8sia6, Stag2,
Stag3, Stard5, Stat1, Stat4, Stat5a, Stat5b, Stim1, Stim2, Stk10, Stk11ip, Stk17b, Stk24, Stk25, Stk4, Stoml1, Stt3b, Stx2, Suclg1, Sugt1, Sumf2, Susd3, Syn1, Synm, Sys1, Tab1,
Tacc1, Taco1, Taf1, Taf5, Taf8, Tagap, Tanc1, Tardbp, Tasp1, Tatdn2, Tax1bp1, Tbc1d10c, Tbc1d14, Tbc1d30, Tbc1d5, Tbcel, Tbl1xr1, Tbrg1, Tcf7, Tcf7l1, Tcp11l2, Tecpr1, Tes, Tfdp2, Tfpi,
Tgfbr2, Tgfbrap1, Tgif1, Tgm2, Tiparp, Tle4, Tlk1, Tlr8, Tm6sf1, Tmem114, Tmem123, Tmem132d, Tmem132e, Tmem154, Tmem185b, Tmem218, Tmem26, Tmem44, Tmem50a, Tmem65, Tmem97, Tmprss5, Tmsb10, Tmsb4x, Tnfaip3,
Tnfaip8l2, Tnfrsf10b, Tnfrsf13b, Tnfrsf14, Tnfsf11, Tnip1, Tnip2, Tnk2, Tnpo2, Tnrc18, Tnrc6b, Tnrc6c, Tor1aip1, Tox, Tox2, Tpcn1, Tpi1, Tpk1, Tpm1, Tpm3, Tpp2, Tprn, Tpst2, Tpt1, Traf1,
Traf5, Tram1l1, Trex1, Trib2, Trim24, Trim33, Trim34a, Trim35, Trim44, Trim8, Trmt61a, Trpc4ap, Trpm1, Trps1, Trpv4, Tsc1, Tsc22d3, Tsga10, Tspan14, Tspan32, Ttyh3, Tuba1a, Txk, Txlna, Txndc11,
Txndc16, Txnip, Tyro3, Tyrobp, Uap1, Ubac2, Ubash3b, Ubb, Ube2b, Ube2j1, Ube3b, Uba52, Ubtd2, Uchl5, Ucp2, Uggt1, Uimc1, Ulk1, Umps, Unc13b, Upf2, Ush2a, Usp12, Usp28, Usp45,
Ust, Utp3, Utrn, Uvrag, Uxt, Vamp4, Vav3, Vcan, Vdac1, Vgll4, Vkorc1l1, Vps13b, Vps18, Vps37b, Vwa5b1, Wasf2, Wdfy2, Wdr26, Wdr38, Wdr5, Wdtc1, Wfikkn2, Wfs1, Wipf1, Wipi2,
Wrn, Wscd2, Wwp1, Xcl1, Xkr5, Xpa, Xpo6, Xrn2, Ythdc1, Zap70, Zbtb24, Zbtb25, Zbtb41, Zbtb42, Zbtb5, Zc3h12a, Zc3h12d, Zc3h15, Zc3h4, Zc3h8, Zcchc17, Zcchc24, Zdhhc12, Zdhhc19, Zdhhc20,
Zeb1, Zfand2a, Zfand3, Zfand6, Zfp36l1, Zfp36l2, Zfp42, Zfp69, Zfx, Zfyve1, Zmat3, Zmiz1, Zmym4, Zmynd8, Znfx1, Znrf3, Zpbp2, Zranb1, Sp2, Zscan12, Zscan2, Zswim6, Zyx

Study: PMID:25302145
